# x-linked hypophosphatemia

Organism: Homo sapiens
Source: Harmonizome dataset DISEASES Text-mining Gene-Disease Association Evidence Scores
Set type: disease
Association: gene-disease associations from automated text-mining of biomedical literature
Measurement: association by text-mining

A metal metabolism disorder that results from the inactivation of hormone-like substances (phosphatonins) that promote phosphate excretion which has_material_basis_in a X-linked mutation in the PHEX gene. (Human Disease Ontology, DOID_0050445)

Genes (105):
PHEX FGF23 SLC34A3 MEPE PTH VDR EMP1 DMP1 SLC34A1 CYP27B1 FAM20C KL ALPG ALPP ALPL CLCN5 FGF1 GALNT3 ENPP1 SKA1 SFRP4 MME SLC20A1 MED4 SLC2A2
IBSP MED1 GALNT8 BGLAP CYP24A1 FRZB GLRA2 DSPP SOST FAM20B CHPF FGF6 IP6K1 SFRP1 SLC20A2 SMS FURIN AMTN LUZP6 CFAP20 HACD3 IP6K2 GALNT12 NSUN2 SPP1
MID1 FGF7 PHKG2 INHBB LTO1 FAM20A SUDS3 FGF14 CALCA STC1 KLB KLRC3 EDARADD STC2 OCRL FAH HNRNPDL PEX2 ECE2 FGFR3 TIGAR HNRNPC FGF8 IGF1 FGF20
AMBN PDHA1 RNASEH2A GCM2 GAPDH FGF19 GNAS EGR1 SERPINF1 GTF2B S100G CLCA4 CKAP2 SIX6 COL1A2 MYO5A BMP1 ASL TRPV5 CLCA2 TMPO COL10A1 CASR FGF9 FRS2
DDIT4 SEPTIN4 SAT1 DKK1 FGF3
